Organism: Homo sapiens
Source: DSigDB
Evidence: PubChem bioassay activity

Targets (3):
- CHRM1 (cholinergic receptor muscarinic 1)
- CHRM5 (cholinergic receptor muscarinic 5)
- MAP4K2 (mitogen-activated protein kinase kinase kinase kinase 2)

Compound: Pilocarpine hydrochloride
